# adult ellipsoid body ring neuron R2

Organism: Drosophila melanogaster
Source: Alliance of Genome Resources curated wild-type expression

R-neuron that enters the ellipsoid body from the central canal, projects centrifugally, and has axon terminals throughout the outer central domain of the ellipsoid body (Hanesch et al., 1989; Young and Armstrong, 2010; Omoto et al., 2018). It does not arborize in a narrow region on the outermost periphery of this domain, which is where R4d terminals are found (Omoto et al., 2018). Proximal dendrites of R2 form club-shaped glomerular endings in the medial two-thirds of the superior bulb (Omoto et al., 2018).

Genes expressed here (5):
- lilli (lilliputian): (adult stage, in situ reporter) PMID:17460067
- D (Dichaete): (adult stage, immunohistochemistry) PMID:22648855
- hec (hector): (adult stage, in situ reporter) PMID:22140564
- Alp4 (Alkaline phosphatase 4): (adult stage, in situ reporter) PMID:24605774
- Poxn (Pox neuro): (adult stage, in situ reporter) PMID:24605774; (adult stage, in situ reporter) PMID:31285267

Identifier: FBbt:00003651
Synonyms: ebR2; ER2; R2 neuron
Parent terms: is a adult ellipsoid body R-neuron
